Organism: Schizosaccharomyces pombe
Source: Gene Ontology annotations
Aspect: biological process
Evidence codes: EXP inferred from experiment; IMP mutant phenotype

Genes annotated directly (4):
- kin1 (MARK/PAR-1 kinase Kin1): involved in, EXP PMID:37746062
- pck1 (protein kinase C (PKC)-like Pck1): involved in, EXP PMID:37746062
- pom1 (DYRK family cell polarity protein kinase Pom1): involved in, IMP PMID:9852154
- shk1 (PAK-like kinase Shk1): involved in, EXP PMID:37746062

GO term: positive regulation of mitotic cytokinesis, division site positioning
Any process that activates or increases the frequency, rate or extent of mitotic cytokinesis, division site positioning.
Identifier: GO:1903617
Synonyms: positive regulation of mitotic cytokinesis, site selection
Parent terms: is a regulation of mitotic cytokinesis, division site positioning; is a positive regulation of mitotic cytokinetic process; is a positive regulation of cytokinesis, site selection
Regulates: positively regulates mitotic cytokinesis, division site positioning
